Organism: Homo sapiens
Source: Harmonizome dataset DepMap CRISPR Gene Dependency
Set type: cell line
Association: gene-cell line associations by sensitivity of cell line to gene knockdown
Measurement: relative cell proliferation

Genes (232):
SLC19A1, CIMIP5, PDIK1L, FOXO1, IKZF2, TRPV6, GCLC, MR1, GSS, LYPLA2, NAA16, STEAP3, SLC1A5, SRM, ALAD, DNAJC7, PAX5, EBF1, HDAC1, CRIP1, SLC25A15, COX16, UTS2, TCF3, MAPK6,
NHLRC4, EXOC6, CYP4F12, ATP8B2, ZNF592, CEP57, SLF1, PET100, LDLRAP1, ZNF479, KLHL15, ERCC4, HMBS, DPH5, IRF4, TNFRSF10C, KDM5C, PCGF5, MDH2, LRP8, GEN1, SH3GL1, SPTLC2, CCDC106, ADPRHL1,
PDXK, KCNJ5, FEM1A, RCN1, ODC1, ATRX, DDX39A, FH, CEND1, USP14, ME2, UROS, THAP12, PPCDC, COX14, MTCH2, TSPO, ERCC1, DYRK1A, RHOXF2B, HCCS, XRCC1, OR2S2, DCPS, GFM2,
OR10H5, TGM5, TPPP, FLVCR1, MON2, PIM2, PIGQ, MYB, CRYBB2, CFC1, STMN1, MPV17, LIPT1, FAM162B, WDR37, KRTAP10-11, COQ3, AK2, HLA-C, PET117, XCL1, GAPVD1, MBNL1, CPOX, TTC7A,
OR2J3, LANCL3, SLC25A51, MED23, PACS2, OXSM, MEF2D, TMEM161B, FBXO11, FLI1, CTBP1, GLS, CBY2, DPH6, PDSS2, OR2AG1, KAT2A, PRAMEF12, RNASEH2A, GADD45GIP1, MESP1, CCND3, MEIS3, RNASEH2C, EIF5AL1,
PDCD6, IBA57, TADA2B, DGKZ, PEBP1, CENPO, SLC16A5, DGKH, H3C6, PPCS, USB1, FASTKD5, H3C2, KXD1, SLC7A1, AKTIP, PCDH9, SMARCC1, PKP2, SKIC2, KPNA4, ATP1B3, OR2F2, KDSR, RC3H1,
LRTM2, CRIP2, PIM3, POU2AF1, WDR4, MMP10, ALAS1, TTLL11, TOMM70, DSCC1, IL17REL, COQ5, GTPBP3, KEAP1, TPRA1, CMBL, COA6, ZNF212, SCO2, KAT14, NMNAT1, BAZ1B, YME1L1, CLDN6, AP3B1,
RAET1L, ADPRH, GPATCH1, YWHAG, HIF1AN, VPS39, ZMYND8, TEDC1, CCDC88C, GUCA2A, PF4, ERICH5, CMIP, SMAD6, PI4KB, DARS2, TADA3, SSH2, UTP14A, SDHAF2, SDHA, VMA21, DCLRE1A, INSC, EIF2D,
OR10H1, G6PD, TDP1, CHCHD3, DHX35, HACD2, ULBP2, POLG, CHKA, SLC20A1, VAMP5, PYM1, PPP1R14D, MED16, B3GNT4, ZNF236, GPR137, SLX4, AIFM2, HEMK2, SLC25A1, ZNF746, GCSH, METTL27, ZNF674,
ALDOC, PXMP4, MTHFD1, SYT5, EHD1, TRMT61A, HARS2

Gene set: TANOUE
Link: https://depmap.org/portal/cell_line/ACH-001669
